Organism: Homo sapiens
Source: Harmonizome dataset GO Biological Process Annotations 2025
Set type: biological process
Association: gene-biological process associations from curated gene annotations
Measurement: association by literature curation

Genes (16):
- CHD7 (chromodomain helicase DNA binding protein 7)
- DCANP1 (dendritic cell associated nuclear protein 1)
- DNAJC19 (DnaJ heat shock protein family (Hsp40) member C19)
- FOXF2 (forkhead box F2)
- HNF1B (HNF1 homeobox B)
- HSD17B3 (hydroxysteroid 17-beta dehydrogenase 3)
- LHCGR (luteinizing hormone/choriogonadotropin receptor)
- NEUROG1 (neurogenin 1)
- PKD1 (polycystin 1, transient receptor potential channel interacting)
- PTPN11 (protein tyrosine phosphatase non-receptor type 11)
- SHH (sonic hedgehog signaling molecule)
- STRA6 (signaling receptor and transporter of retinol STRA6)
- TBX3 (T-box transcription factor 3)
- TIFAB (TIFA inhibitor)
- WNT5A (Wnt family member 5A)
- WT1 (WT1 transcription factor)

Gene list: genitalia development
The process whose specific outcome is the progression of the genitalia over time, from its formation to the mature structure. (Gene Ontology, GO_0048806)
Link: http://amigo.geneontology.org/amigo/term/GO:0048806
